Organism: Homo sapiens
Source: TFLink, small- and large-scale evidence

Targets (1427):
A3GALT2 AADAT AAGAB AARS2 ABCB8 ABCC3 ABHD2 ABI3BP ABR ABT1 ABTB3 ACAD9 ACBD4 ACOT8 ACOX1 ACTB ACTL6A ACTR1A ACYP2 ADAM15 ADAM28 ADAP1 ADGRA3 ADGRF4 ADGRG6
ADGRL2 ADO ADORA1 AFG1L AGTPBP1 AHCYL2 AHSA1 AIDA AIMP1 AIMP2 AIRIM ALDH18A1 ALDH1A2 ALG1 ALG5 ALKBH2 ALKBH7 ALKBH8 AMDHD1 AMIGO2 AMN1 AMOTL2 ANGEL1 ANKAR ANKRD11
ANKRD13D ANKRD24 ANKRD40CL ANXA1 ANXA2 AP1M1 AP3S2 APH1B APPL2 APTX AQR AREL1 ARHGAP1 ARHGAP26 ARHGAP32 ARHGDIG ARHGEF1 ARHGEF12 ARL14 ARL6IP1 ARNT ARPP19 ASAH1 ASTE1 ATAD2
ATG101 ATG14 ATG5 ATP10B ATP5MC2 ATP5PF ATP6V1D ATPAF2 AURKA BAG4 BAZ1B BBIP1 BBX BCAR3 BCAS3 BCAT1 BCL11A BCL2L13 BCL2L14 BCL6 BET1L BIRC2 BLOC1S3 BMS1 BOD1L1
BOLA1 BRAF BRMS1 BROX BTF3L4 BUB1B C10orf67 C11orf24 C12orf57 C16orf46 C18orf32 C19orf44 C1orf105 C1orf21 C1orf226 C1orf56 C1QTNF9 C1QTNF9B C3orf38 C5orf52 C6orf141 C6orf52 C8orf44 C9orf72 CAB39L
CACYBP CADM1 CALCOCO1 CALR3 CAND1 CANX CAPG CAPN10 CAPN8 CAPZA2 CARD14 CASD1 CASP4 CASP8 CASP9 CCDC126 CCDC146 CCDC15 CCDC159 CCDC163 CCDC169 CCDC174 CCDC175 CCDC191 CCDC192
CCDC25 CCDC38 CCDC47 CCDC59 CCDC66 CCDC85B CCDC86 CCDC9 CCDC93 CCL2 CCN1 CCN2 CCNI CCPG1 CCT6B CD109 CD55 CD68 CDC14A CDC14B CDC27 CDC42EP4 CDC42SE1 CDC6 CDCA3
CDCA5 CDCA8 CDH17 CDH26 CDH3 CDIN1 CDIPT CDK12 CDK13 CDK8 CDKAL1 CDKN1B CDKN2A CDKN2C CDNF CEACAM1 CENPK CENPP CENPT CENPU CEP104 CEP112 CEP170 CEP170B CEP41
CEP76 CEP83 CFAP418 CFAP54 CFAP69 CFAP90 CFDP1 CFI CFLAR CGGBP1 CGRRF1 CHCHD6 CHCT1 CHD1 CHD2 CHLSN CHMP4B CHMP7 CHN1 CHRNA9 CHRNB1 CHSY1 CIB2 CIRBP CLASP1
CLDN4 CLDN7 CLK2 CLN3 CLNS1A CLP1 CLPTM1 CLPX CLRN3 CLTC CNPY2 CNTNAP2 COG5 COL11A1 COL4A2 COL7A1 COPE COPS6 COX14 COX15 COX7A2 COX7A2L CPA4 CPB1 CPEB4
CPM CPOX CRACR2B CRYGC CRYZL1 CS CSGALNACT1 CSN3 CSNK1G1 CSRNP3 CSTF1 CTDP1 CTNS CTU1 CUL5 CUTA CUTC CUX1 CWC22 CXADR CXCL2 CYB561A3 CYB561D1 CYB561D2 CYP1B1
CYP2R1 CYP4F12 CYP51A1 CYRIB CYTIP DAXX DBNL DCAF16 DCAF17 DCAKD DCBLD2 DCP1A DCPH1 DCT DCUN1D4 DDAH1 DDIT4 DDX18 DDX27 DDX42 DDX47 DDX49 DEDD DEDD2 DENND3
DENND4A DERL2 DESI2 DFFA DFFB DGKQ DGLUCY DHDDS DHRS3 DHX30 DHX35 DIAPH1 DIO2 DISC1 DKK4 DLD DLG4 DMKN DMXL1 DMXL2 DNAH11 DNAH7 DNAJB1 DNAJC14 DNAJC16
DNAJC17 DNAJC18 DNAJC2 DNAJC7 DRC3 DRG2 DROSHA DST DTNB DTWD1 DUS2 DUSP1 DUT DVL2 DXO DYNC2I1 DYNC2I2 DYRK4 E2F2 ECI1 ECT2 EDC3 EEF1A1 EFCAB5 EFCAB7
EFL1 EFNA5 EGFR EGLN3 EGR1 EHD1 EIF2B4 EIF2S1 EIF3E EIF3K EIF4G2 ELL3 ELOC ELP3 EMC1 EMC10 EMC6 EMG1 ENC1 ENPP3 ENY2 EOLA1 EPHA1 EPHA4 EPM2AIP1
ERAL1 ERAP1 ERBB2 ERCC2 ERCC4 ERCC5 ERH ETFRF1 EVI5L EXD2 EXO1 EXOC8 EXOSC7 EXOSC8 FADS2 FAF1 FAHD2A FAM110A FAM114A2 FAM168A FAM186A FAM222B FAM227B FAM228B FAM47E
FAM53C FAM76A FAM9B FAP FASTKD4 FBXL9P FBXO36 FCF1 FDXR FEM1A FEN1 FEZ2 FHL1 FIBP FLOT1 FLRT2 FMC1 FOCAD FOXD1 FRMD4B FRMD5 FRYL FTO FTSJ3 FUBP3
FZD3 FZR1 GABARAP GABPA GABPB2 GALNT6 GAPT GAREM1 GARIN2 GARIN5A GARS1 GBA1 GBP3 GDAP1 GFM1 GFM2 GGCX GID4 GINS3 GLI1 GLIPR1L2 GLRX5 GLYCTK GMDS GMPR2
GNE GNRH1 GOLGA4 GOLGB1 GOSR2 GPCPD1 GPR107 GPR108 GPR160 GPR180 GPR87 GPRC5C GRAMD2A GREB1L GRHL2 GSDMD GSE1 GSX2 GTF2B GTF2H1 GTF2H4 GTPBP4 GTPBP8 GUCY2C H1-2
H2AC12 H2AC4 H2AX H2BC21 H2BC4 H2BC5 H3-3A H3C1 HACD2 HACL2 HAPSTR1 HAS1 HAUS3 HAUS4 HAUS8 HCFC1R1 HDAC8 HDAC9 HDGF HEPH HES4 HEXIM2 HGD HGSNAT HIKESHI
HIVEP3 HM13 HMG20A HMGA1 HNF4A HNMT HNRNPA3 HNRNPH3 HOMER1 HOXA10 HOXA7 HOXA9 HOXB4 HOXB8 HPS5 HSD11B1L HSPA14 HSPB3 HTATSF1 HUS1 HYCC1 HYKK ICE1 ID1 ID3
IDH3B IDUA IFIT2 IFNGR1 IFNGR2 IFRD2 IFT140 IFT70B IFTAP IGF2BP3 IGFBP7 IL13RA2 ILF2 IMMP2L INKA2 INO80B INO80B-WBP1 IQCH IQCN IRGQ IRS2 ISCA1 ISG15 ISG20L2 IST1
ISY1 ITGA1 ITGB3BP ITGB5 ITGBL1 ITSN1 JOSD2 KANSL1L KAT7 KAZN KBTBD6 KBTBD7 KCNIP2 KCNK6 KCTD16 KDM1A KDM4A KDM4B KHDC4 KHSRP KIAA0319 KIAA1191 KIF14 KIF18A KIF1B
KIF21A KIF3B KLHL28 KLHL4 KLHL41 KLHL5 KLHL7 KLRK1 KMT5A KMT5C KPNA1 KPTN KRR1 KRT15 KRT18 KRT19 KRT7 KRT8 KRT80 KRT86 KRTAP4-9 KYAT1 L3MBTL2 LAD1 LAMA3
LAMTOR5 LAPTM4A LARP4 LARS2 LCMT1 LDHA LIF LIMA1 LIMCH1 LIN37 LINC03043 LMAN2 LMO7 LOC730098 LONP2 LPP LPXN LRATD2 LRFN3 LRP1 LRP10 LRP6 LRPPRC LRRC23 LRRC8A
LRRN3 LSM1 LSM8 LTBP1 LTBR LTN1 LUC7L2 LYPD1 MAB21L1 MACC1 MACO1 MACROD1 MAGI1 MAIP1 MAN1B1 MANBAL MAP1S MAP3K3 MAP3K5 MAP4K1 MAPKAPK3 MAPKBP1 MBP MBTD1 MCMBP
MCRIP2 MDH1 MED10 MED15 MED23 MED29 MED8 MELTF MEMO1 MEST MET METTL14 METTL15 METTL25 METTL25B METTL26 METTL3 METTL4 METTL8 MFAP3 MFSD11 MGST1 MIB2 MICOS13 MICU1
MIS12 MITD1 MLH1 MLIP MLLT10 MLLT3 MMACHC MMADHC MMP7 MMP8 MNMIP1 MPLKIP MPP4 MPPE1 MPV17L2 MRPL1 MRPL13 MRPL19 MRPL24 MRPL30 MRPL44 MRPL46 MRPL47 MRPL51 MRPL9
MRPS11 MRPS14 MRPS15 MRPS22 MRPS25 MRPS33 MRTO4 MSANTD2 MSH4 MSI2 MSMP MTBP MTFP1 MTHFS MTMR11 MTMR2 MTRF1 MTRNR2L3 MTRNR2L8 MTUS1 MVB12A MVK MYBPC1 MYC MYCL
MYL12B MYL6 MYO10 MYO5B MYO9B N4BP1 NAA35 NADK NAGPA NAP1L4 NAT10 NBPF1 NCAPD2 NCAPD3 NCAPG NCLN NCOA7 NDC1 NDC80 NDEL1 NDUFA11 NDUFA3 NDUFAF6 NDUFB4 NDUFB5
NDUFS5 NECTIN3 NEDD1 NEDD8 NEDD8-MDP1 NEK7 NEURL4 NFAT5 NFIC NFIX NFKBIB NFKBIZ NFS1 NGDN NHEJ1 NHLRC3 NID2 NIF3L1 NKAIN2 NKIRAS1 NME1 NME2 NMT1 NNT NOA1
NOCT NOL6 NOL8 NOP53 NOP56 NPC1 NPIPB8 NPRL2 NQO2 NR1D2 NR1H2 NR2F1 NR4A2 NR5A2 NRDC NREP NRP1 NRP2 NSA2 NSMAF NSUN6 NTNG1 NUBP2 NUCKS1 NUDCD1
NUDCD3 NUDT19 NUDT3 NUP155 NUP160 NUP35 NUP54 NUP58 NUTF2 NWD1 NXN NXPE2 NXT2 OAZ3 ODAD3 ODR4 OPN5 OR13C2 OR52K1 OSBP OSBPL10 OSBPL9 OSCAR OTULINL PABPN1
PACRGL PACS1 PAF1 PAFAH1B2 PAFAH2 PAIP2 PAK1IP1 PALM3 PANK3 PAPOLA PAPPA PAPSS2 PAXBP1 PBX1 PCBP1 PCBP2 PCCB PCLAF PCNX4 PCSK9 PDCD1LG2 PDE11A PDE7A PDGFC PDHB
PDP1 PDXP PEAK1 PEMT PEX12 PEX26 PEX39 PFDN6 PFKM PGAP3 PGM3 PGS1 PHB1 PHB2 PHF23 PHF8 PICK1 PIDD1 PIERCE2 PIGC PIGO PIH1D1 PIK3C2A PIM1 PIN4
PIP5K1B PIWIL2 PJA2 PKIB PLAUR PLD1 PLEKHB2 PLEKHJ1 PLOD2 PLOD3 PLS1 PLSCR3 PM20D2 PMCH PMF1 PMPCB PMS2 PNLIPRP1 PNPLA6 POLDIP2 POLDIP3 POLG2 POLN POLR1G POLR2B
POLR2K POLR2M POP4 PORCN POU1F1 POU2AF1 POU2F1 PPARG PPFIBP2 PPIG PPIL3 PPM1G PPM1H PPM1L PPOX PPP1R12B PPP1R12C PPP1R13L PPP1R21 PPP1R42 PPP2CA PPP2R5B PPRC1 PPWD1 PRCC
PRCP PRDM1 PRIM2 PRKAB1 PRKAR1A PRKCH PRKCI PRKCSH PRKRIP1 PRL PRLR PRMT9 PROSER1 PROSER2 PRPF18 PRPF31 PRPF6 PRR15 PRR15L PSEN1 PSMB5 PSMB6 PSMC2 PSMC4 PSMC5
PSMD13 PSMD7 PSMD8 PSME3 PSMG2 PSMG3 PSMG4 PTBP1 PTCH1 PTGES3 PTK6 PTMA PTPRB PTPRD PTPRO PTS PTX3 QTRT2 RAB11A RAB1B RAB26 RAB27A RAB2B RAB4B RAB7A
RAD51D RALGAPA2 RANBP2 RAPGEF6 RBM22 RBM27 RBM41 RBM6 RCBTB1 RDH13 REG4 REXO2 RFC4 RFFL RFTN1 RFX2 RGR RGS9 RHCE RHOBTB3 RHOF RIBC1 RIC8A RIN2 RMND1
RNF145 RNF217 RNF39 RNF44 RPGRIP1L RPL13 RPL13A RPL23 RPL24 RPL26L1 RPL29 RPL36 RPL37 RPL7L1 RPL8 RPLP0 RPLP2 RPP30 RPS13 RPS14 RPS17 RPS26 RPS27 RPS6 RPS9
RPSA RPTOR RRP15 RSBN1 RSPH1 RSPH3 RTRAF RTTN RUFY3 RXFP1 RXRB SAMD10 SAMD4B SAMM50 SATB2 SCAF1 SCFD1 SCHIP1 SCML1 SCP2 SCYGR2 SCYL3 SDCBP2 SDCCAG8 SDF2L1
SDHD SDR16C5 SEC23IP SEC24A SEC24C SECISBP2 SENP1 SERBP1 SERGEF SERINC1 SET SETD7 SETD9 SETDB1 SF3A2 SF3B6 SFXN5 SGK1 SGMS2 SH2D6 SHH SHOC2 SHPK SHROOM3 SIAH1
SIRT2 SIRT3 SIRT6 SIX5 SKA3 SKIC8 SKP1 SLC11A2 SLC12A9 SLC1A5 SLC26A11 SLC30A10 SLC30A5 SLC30A6 SLC35A3 SLC35B1 SLC35B4 SLC35C1 SLC37A1 SLC38A11 SLC38A9 SLC39A7 SLC39A9 SLC44A1 SLC4A1AP
SLC7A11 SLCO2B1 SLMAP SLPI SMAD7 SMAGP SMARCAL1 SMC1A SMCHD1 SMCO4 SMG5 SMG6 SMIM20 SMIM30 SMIM31 SMIM7 SMYD3 SNAP23 SNRNP200 SNRNP40 SNRPC SNRPE SNRPF SNX1 SNX11
SNX17 SNX18 SNX3 SNX30 SOD2 SOHLH2 SORT1 SOX6 SP1 SPATS2 SPATS2L SPC25 SPINK5 SPRTN SPRY2 SPSB3 SRI SRRM5 SRSF10 SRSF3 SSBP1 SSTR1 ST20 STARD10 STARD3NL
STARD5 STAT6 STEAP2 STIM2 STK11IP STK3 STK31 STK40 STPG4 STRADB STRIP2 STYK1 SUCLG1 SUGCT SUPT4H1 SUPT7L SUPV3L1 SURF6 SYT8 SYTL2 SYTL5 SZT2 TADA1 TAF13 TAF2
TAF3 TANK TARS2 TBC1D16 TBC1D22A TBC1D32 TBC1D5 TBC1D9 TBCK TBL3 TCF3 TCTN3 TECR TEDC1 TEF TERF2 TEX12 TFEC TFIP11 TFPT TGDS TGFBR2 THADA THAP1 THAP11
THAP8 THBS4 THOC6 THSD4 TIAL1 TIAM1 TIMM8B TIPARP TJP2 TLE3 TLE4 TLR1 TLR6 TM2D1 TM4SF4 TM7SF3 TMBIM1 TMED2 TMEM101 TMEM102 TMEM115 TMEM123 TMEM126A TMEM138 TMEM14A
TMEM14EP TMEM150B TMEM154 TMEM161B TMEM170A TMEM208 TMEM212 TMEM258 TMEM38A TMEM39A TMEM41A TMEM70 TMEM79 TMEM94 TMF1 TMX4 TNFRSF10B TNFRSF14 TNIK TNK2 TOGARAM1 TOM1L2 TOMM34 TOR3A TOR4A
TOX4 TP53RK TPD52L2 TPK1 TPR TRA2A TRABD2A TRAF7 TRAPPC3 TRAPPC6A TRBV30 TRIM15 TRIM31 TRIM69 TRIP10 TRIP12 TRIP4 TRMO TRMT10C TRPM3 TSG101 TSHB TSPAN1 TSPAN12 TSPAN4
TTC14 TTC22 TTC28 TTC39C TTC6 TTC9B TTF2 TTI2 TUBB2B TUBG2 TUFT1 TXK TXN TXNDC12 TYMS TYW5 UBB UBE2D3 UBE2F UBE2F-SCLY UBE4A UBE4B UBLCP1 UBXN8 UFC1
UGT2B7 UNC45A UNK UQCC1 UQCC4 UQCR11 USP11 USP22 USP38 USP40 USP42 USP48 USP54 UTP18 UTP25 UTRN UTS2B VAMP1 VAMP8 VARS2 VASP VCPIP1 VILL VIPAS39 VMA12
VMAC VMP1 VNN3P VPS26B VPS41 VPS4B VPS50 VPS51 VPS53 VRK1 VWA5A VWA8 VXN WBP2 WDPCP WDR36 WDR46 WDR59 WDR62 WDR74 WDR82 WDR83 WDR83OS WEE1 WHR1
WNT5A WSB2 WTAP XPC XPNPEP1 YAE1 YIPF5 YJU2 YJU2B YPEL5 YTHDC1 YWHAE ZBED8L ZBTB35 ZBTB37 ZBTB40 ZC2HC1C ZC3H12D ZCCHC14 ZCCHC17 ZCCHC4 ZCCHC7 ZCCHC9 ZDHHC5 ZEB2
ZER1 ZFP36 ZFP36L2 ZFP91 ZFP91-CNTF ZFPL1 ZFYVE1 ZFYVE19 ZMAT2 ZMYND11 ZNF106 ZNF138 ZNF143 ZNF17 ZNF181 ZNF213 ZNF217 ZNF23 ZNF250 ZNF251 ZNF281 ZNF3 ZNF302 ZNF324 ZNF337
ZNF391 ZNF408 ZNF436 ZNF443 ZNF526 ZNF552 ZNF576 ZNF589 ZNF608 ZNF674 ZNF705A ZNF785 ZNF79 ZNF804A ZNF821 ZNF830 ZNF860 ZNFX1 ZNHIT1 ZNHIT2 ZNHIT3 ZPR1 ZSCAN22 ZSCAN5A ZSWIM1
ZSWIM3 ZSWIM8

Transcription factor: LHX2 (LIM homeobox 2)
